Organism: Homo sapiens
Source: GenCC gene-disease validity submissions

Genes (4):
- BCKDHA (branched chain keto acid dehydrogenase E1 subunit alpha): supportive (autosomal recessive, Orphanet) PMID:20301495
- BCKDHB (branched chain keto acid dehydrogenase E1 subunit beta): supportive (autosomal recessive, Orphanet) PMID:20301495
- PPM1K (protein phosphatase, Mg2+/Mn2+ dependent 1K): supportive (autosomal recessive, Orphanet) PMID:23086801
- DBT (dihydrolipoamide branched chain transacylase E2): supportive (autosomal recessive, Orphanet) PMID:20301495

Disease: intermediate maple syrup urine disease
Identifier: MONDO:0017052
